Gene set: nephrotome
Species: Homo sapiens
Database: Harmonizome dataset TISSUES Text-mining Tissue Protein Expression Evidence Scores
Description: The modified part of a somite of a vertebrate embryo that develops into a segmental excretory tubule of the primitive kidney. (BRENDA Tissue and Enzyme Source Ontology, BTO_0003673)
Set type: tissue
Association: protein-tissue associations from automated text-mining of biomedical literature
Measurement: association by text-mining

Genes (44):
- LMO2 (LIM domain only 2)
- MCOLN2 (mucolipin TRP cation channel 2)
- MCOLN3 (mucolipin TRP cation channel 3)
- CXXC1 (CXXC finger protein 1)
- GATA2 (GATA binding protein 2)
- PTPN9 (protein tyrosine phosphatase non-receptor type 9)
- ZNF148 (zinc finger protein 148)
- CRIM1 (cysteine rich transmembrane BMP regulator 1)
- QRSL1 (glutaminyl-tRNA amidotransferase subunit QRSL1)
- SMAD5 (SMAD family member 5)
- FOXRED1 (FAD dependent oxidoreductase domain containing 1)
- BMPER (BMP binding endothelial regulator)
- CHRD (chordin)
- PPOX (protoporphyrinogen oxidase)
- RUNX1 (RUNX family transcription factor 1)
- CPOX (coproporphyrinogen oxidase)
- SOX18 (SRY-box transcription factor 18)
- UROS (uroporphyrinogen III synthase)
- PINX1 (PIN2 (TERF1) interacting telomerase inhibitor 1)
- MCOLN1 (mucolipin TRP cation channel 1)
- SETD1A (SET domain containing 1A, histone lysine methyltransferase)
- NCOA2 (nuclear receptor coactivator 2)
- SOCS1 (suppressor of cytokine signaling 1)
- FGF21 (fibroblast growth factor 21)
- BCL10 (BCL10 immune signaling adaptor)
- SOX17 (SRY-box transcription factor 17)
- TAL1 (TAL bHLH transcription factor 1, erythroid differentiation factor)
- RUNX3 (RUNX family transcription factor 3)
- BMP4 (bone morphogenetic protein 4)
- OTX2 (orthodenticle homeobox 2)
- SCN2A (sodium voltage-gated channel alpha subunit 2)
- KMT2A (lysine methyltransferase 2A)
- GRN (granulin precursor)
- PTS (6-pyruvoyltetrahydropterin synthase)
- ZEB1 (zinc finger E-box binding homeobox 1)
- JAK2 (Janus kinase 2)
- PLCG1 (phospholipase C gamma 1)
- FSCN1 (fascin actin-bundling protein 1)
- ABCC8 (ATP binding cassette subfamily C member 8)
- ETS1 (ETS proto-oncogene 1, transcription factor)
- RAG1 (recombination activating 1)
- DCN (decorin)
- MPO (myeloperoxidase)
- SRY (sex determining region Y)
